Organism: Rattus norvegicus
Source: Gene Ontology annotations
Aspect: cellular component
Evidence codes: IBA biological aspect of ancestor; IDA direct assay; IEA electronic annotation; ISO sequence orthology

Genes annotated directly (15):
- Jak1 (Janus kinase 1): is active in, IEA; ISO
- Tgm3 (transglutaminase 3): located in, IEA; ISO
- Mcf2l (MCF.2 cell line derived transforming sequence-like): located in, ISO
- Plekha4 (pleckstrin homology domain containing A4): is active in, IBA | located in, IEA; ISO
- Tirap (TIR domain containing adaptor protein): is active in, ISO
- Jak2 (Janus kinase 2): is active in, IEA; ISO
- Myd88 (MYD88, innate immune signal transduction adaptor): is active in, IEA; ISO
- Ank2 (ankyrin 2): is active in, ISO
- Atp2a2 (ATPase sarcoplasmic/endoplasmic reticulum Ca2+ transporting 2): located in, IDA PMID:20177054
- Jak3 (Janus kinase 3): is active in, ISO
- Ryr2 (ryanodine receptor 2): located in, IDA PMID:20177054; IEA
- Ryr1 (ryanodine receptor 1): located in, IDA PMID:20177054; IEA
- Dtna (dystrobrevin, alpha): located in, IDA PMID:11053293
- Cnr2 (cannabinoid receptor 2): located in, IDA PMID:18798269
- Ryr3 (ryanodine receptor 3): located in, IEA

Further genes annotated to more specific terms (37):
Gnai2, Gnat3, Gpr88, Gngt1, Gna14, Gnb3, Gna12, Gnaz, Gnaq, Cabp1, Gnb4, Gnb5, Gnai1, Gng5, Gngt2, Gnat1, Gng10, Gnb1, Gng3, Gnai3, Gnas, Gnb2, Gng13, Gng4, Gng11,
ENSRNOG00000066938, Gnal, Gng12, Gng2, Gng8, Gna11, Gna15, Gna13, Gnat2, Gng14, Gng7, Gnao1

GO term: extrinsic component of cytoplasmic side of plasma membrane
The component of a plasma membrane consisting of gene products and protein complexes that are loosely bound to its cytoplasmic surface, but not integrated into the hydrophobic region.
Identifier: GO:0031234
Synonyms: extrinsic to internal leaflet of plasma membrane; extrinsic to internal side of plasma membrane
Parent terms: is a extrinsic component of plasma membrane; part of cytoplasmic side of plasma membrane
Child terms with annotated genes: heterotrimeric G-protein complex (36); subplasmalemmal coating (1)
